mitochondrial neurodevelopmental disorder with abnormal movements and lactic acidosis, with or without seizures
Homo sapiens, Alliance of Genome Resources disease annotations

An autosomal recessive intellectual developmental disorder characterized by delayed psychomotor development, intellectual disability, and abnormal motor function, including hypotonia, dystonia, ataxia, and spasticity that has material basis in homozygous or compound heterozygous mutation in the WARS2 gene on chromosome 1p12.

Identifier: DOID:0070751
Synonyms: mitochondrial neurodevelopmental disorder with abnormal movements and lactic acidosis and with or without seizures; NEMMLAS; NEURODEVELOPMENTAL DISORDER, MITOCHONDRIAL, WITH ABNORMAL MOVEMENTS AND LACTIC ACIDOSIS, WITH OR WITHOUT SEIZURES
Parent terms: is a autosomal recessive intellectual developmental disorder
Evidence codes: IAGP association of genotype and phenotype

Associated genes (1):
- WARS2 (tryptophanyl tRNA synthetase 2, mitochondrial): implicated, IAGP
